cysteine-type carboxypeptidase activity
Mus musculus, Gene Ontology annotations

Catalysis of the hydrolysis of a single C-terminal amino acid residue from a polypeptide chain by a mechanism in which the sulfhydryl group of a cysteine residue at the active center acts as a nucleophile.

Identifier: GO:0016807
Parent terms: is a carboxypeptidase activity; is a cysteine-type exopeptidase activity
Aspect: molecular function
Evidence codes: IBA biological aspect of ancestor; IDA direct assay; IEA electronic annotation; ISO sequence orthology; ISS sequence or structural similarity

Genes annotated directly (4):
- Ctsl (cathepsin L): enables, IDA PMID:11023992
- Mindy1 (MINDY lysine 48 deubiquitinase 1): enables, IBA; IEA; ISO
- Ctsz (cathepsin Z): enables, IEA; ISS; ISO
- Mindy2 (MINDY lysine 48 deubiquitinase 2): enables, IBA; IEA; ISO
